Organism: Canis lupus familiaris
Source: Gene Ontology annotations
Aspect: molecular function
Evidence codes: IEA electronic annotation; ISS sequence or structural similarity

Genes annotated directly (1):
- PTEN (phosphatase and tensin homolog): enables, IEA; ISS

GO term: inositol-1,3,4,5-tetrakisphosphate 3-phosphatase activity
Catalysis of the reaction: 1D-myo-inositol 1,3,4,5-tetrakisphosphate + H2O = 1D-myo-inositol 1,4,5-trisphosphate + phosphate.
Identifier: GO:0051717
Parent terms: is a inositol tetrakisphosphate phosphatase activity
